Organism: Homo sapiens
Source: Harmonizome dataset GeneRIF Biological Term Annotations
Set type: biological term
Association: gene-biological term associations from literature-supported statements describing functions of genes
Measurement: association by literature curation

Genes (546):
GATA1, TTBK2, CYP17A1, THBS2, SREBF2, DYRK1A, LEP, COL6A1, CLN3, LDLR, FKBP10, ABCA1, CHEK2, TNFSF11, ARHGEF28, ADIPOQ, ATR, TLR2, IGF1, VWF, CCDC6, MMP13, FOXE1, RB1, CDC25A,
ATP13A2, ELK1, TP53, RS1, B2M, ANGPT1, SCN5A, SACS, IL6R, BCL2L11, DCP1A, ABCA3, MAD2L1, SMAD3, SERPINA7, POF1B, KITLG, AGTR2, ST3GAL5, KRT10, COL7A1, HMBOX1, SPRY4, LEPQTL1, KEL,
GSTT1, NDN, THBS1, STX11, OPA1, FSHR, SERPINB7, ADAMTS19, NARF, FBN1, ANTXR1, CLCN7, PAH, KERA, HDAC1, RECQL4, CRP, MYB, SERPINH1, IL1B, PROS1, REN, FAS, CD55, IGF1R,
TGFBR2, CHEK1, TLR4, LEMD3, IL11, BUB1B, RLN1, DSG4, PRDM1, RBM38, TACC3, MMP1, GP1BA, PSEN1, SETX, EZH2, MYRIP, NFKB1, LAMC1, GNS, NT5E, SOD2, BMI1, CCNE1, MAP2K3,
SLC6A8, NRIP1, FOXL2, TLR3, APOE, ST2, XRN2, FGG, HSD17B4, TCOF1, DYSF, PLN, PCNA, TYMS, CLCN1, CXCL8, MEN1, MYO5A, TAF7, CATSPER1, ARHGAP31, BCR, EDA, DEFA3, PAX5,
PKP2, SCARB1, PRKDC, FERMT1, CNTNAP2, GPR143, PTPN11, BCKDHB, SRD5A2, HLA-A, CYLD, CASP3, TNNI3, DEFB4A, PRL, STXBP5, INHBA, MDK, SORBS2, BCL2, CYP7B1, S100A8, TRIM5, TRPV1, SKP2,
FIGLA, POLG, IL6, BPI, SPG21, ESPL1, PAX6, CC2D1A, SPINK1, VCAM1, CPB2, NEK6, IL10, BRCA2, LRP8, ELAVL1, SPP1, MLH1, LRP5, TGFB1, LBP, IL33, SPR, HEXA, CAVIN1,
LHX8, GLI3, DCPS, PRKCI, MSH4, AGTR1, TERT, EGR1, COL10A1, RAB27A, MC4R, AR, NOTCH1, BMP2, F7, LPA, MIR196A2, PROZ, KIR3DS1, CR2, ATF2, PEX2, TCN1, SIRT6, GDF9,
KISS1, HMGB1, TBX15, CFP, LRP1, SCN1A, ENPP1, AGT, OXTR, BMP15, TPMT, IKBKG, CTNNA1, KRIT1, ADH1B, TIMP1, CFTR, CRH, FLT1, PECAM1, PLA2G5, WNT4, SELE, MMP9, KRAS,
H2AX, MAPK8, SLC39A4, CTSC, NDUFS1, DIAPH2, AHR, ITGA2B, ATM, CNNM4, PCSK9, CDC73, PML, FASLG, NF1, MMP2, CAV1, ERRFI1, CDC14A, F11, MIR146A, F5, PCMT1, CDK1, SPO11,
ADIPQTL4, CDKN1A, FMR1, SALL4, KCNQ1, ATN1, CDC25B, LOXL1, PPM1D, MYBPC3, ALOX5AP, FOXC2, CACNA1A, F12, TUBB1, SLC6A4, FGD1, RPGR, CCR7, NPPB, WT1, GP6, BANF1, HP, F2,
ITGA2, PABPN1, SFTPA1, TYMP, ICAM1, TRAPPC2, AGL, FOXO4, MAP2K6, PSMD6, LARS2, CCN1, CYBA, PMP22, CYP11A1, LDLRAP1, KLK5, COL18A1, PLAU, NFE2L2, TRPS1, PLP1, RYR2, CBX3, JUN,
FGB, NHERF1, BRCA1, F8, BMP4, GDF15, CYP2A13, APC, SERPINA1, TERC, FGF7, HRAS, HBA1, HGSNAT, IGF2, OGG1, VEGFA, DMD, GPC3, DKK1, GLB1, MIR141, PGR, ESR1, CHST3,
FGFR3, NR2C2, S100A12, INHA, FANCA, ACAN, MMP3, IGFBP1, OTX2, ID1, GBP1, EXT1, CDSN, FGFR2, CDKN1B, HTR2C, NR5A1, TNS3, IL18, SFTPD, KAT2B, PGRMC1, GALT, PCNT, GPR3,
CTNNB1, LIPH, SLC6A3, MTHFR, SORBS1, TRIP13, MAP3K1, RBPJ, CLCN5, IL1RN, APOA5, MYCN, DSG1, CITED2, MID1, MSH2, SUMO3, LMNA, UPF3B, UBE2A, MTTP, NOBOX, HTRA2, KDR, AURKB,
NLRP5, APOA1, SLC22A5, CRBN, MASP2, HNF4A, NR3C2, KCNE1, TWIST1, CGB3, INHBB, APOB, WNT1, MYO7A, MYO6, WAS, AGER, TFF3, TRIM37, NPHP1, TP73, MCL1, PYCR1, SERPING1, MATN3,
TAT, ATRX, IDS, CD177, CUL7, S100A9, TRPC1, WRN, NANOS3, DSC1, ITGB1, FUT2, LAMA3, ANK2, LIN9, KLK7, PYGM, ITIH2, DDX6, SDC1, SCAP, POU5F1, PABPC1, HSPA5, FGF2,
PITX2, SFTPB, ZMPSTE24, MDM2, ETS1, DICER1, CYP19A1, SLC26A4, C5, ACTN4, MMP8, ALPG, MERTK, DEFA1, MAPK1, CYP21A2, FGA, TMED10, FOXO3, TGFBR3, PTGS2, LAMC2, DCP2, NPM1, UPF2,
TP63, SHC1, MAPK14, LTA, HBB, FOXA2, DACH2, EYS, SIRT1, KCNJ11, SENP1, CYP2J2, COL2A1, VDR, P2RY12, GATM, MECP2, CHIT1, H19, IL15, PIBF1, AMH, DISC1, MEF2A, ABCG5,
FTO, NEK2, TAF1, MT-CO1, COG6, CP, SPINK5, EXOC6B, TRA, DMC1, KCNH2, CXCL12, PGF, GNE, ARHGAP18, FST, ABCC6, RELA, SUMO2, CXCL1, CCL2, UGT1A1, HMOX1, ACTB, SNCA,
CDKN2A, ACSL6, GRN, CCL5, SCGB1A1, ELF2, CDC25C, ACE, ANTXR2, CDH1, MSH5, RUNX1, TET2, MBL2, EXOSC10, CALCA, GCK, IL6ST, PLK1, C3, ITGB3, GP1BB, TCF7L2, CBX5, APH1B,
ACTA2, TNF, ENAM, ESR2, NOS3, KCNA1, GALNS, FZD4, TG, NOTCH2, SFTPC, INSR, LAMB3, DDAH1, STX2, PRSS1, KIF11, EIF3E, HJURP, SPPL3, HBP1

Gene list: premature
